multiple myeloma
Danio rerio, Alliance of Genome Resources disease annotations

A myeloid neoplasm that is located in the plasma cells in bone marrow.

Identifier: DOID:9538
Synonyms: Kahler disease; multiple myelomas; myeloma; myelomatosis; plasma cell myeloma; plasma cell myelomas
Parent terms: is a lymphoproliferative syndrome; is a myeloid neoplasm; is a vascular hemostatic disease; is a plasma cell neoplasm; is a Paraproteinemias
Child terms with annotated genes: plasma cell leukemia (2)
Evidence codes: IEA electronic annotation

Associated genes (113):
- abcg2a (ATP-binding cassette, sub-family G (WHITE), member 2a): implicated via orthology, IEA based on ABCG2 (Hsa)
- abcg2d (ATP binding cassette subfamily G member 2 (JR blood group)): implicated via orthology, IEA based on ABCG2 (Hsa)
- ace (angiotensin I converting enzyme (peptidyl-dipeptidase A) 1): implicated via orthology, IEA based on ACE (Hsa)
- apoea (apolipoprotein Ea): implicated via orthology, IEA based on APOE (Hsa)
- apoeb (apolipoprotein Eb): implicated via orthology, IEA based on APOE (Hsa)
- b2m (beta-2-microglobulin): marker via orthology, IEA based on B2M (Hsa)
- bcl2l10 (BCL2 like 10): implicated via orthology, IEA based on BCL2L10 (Hsa)
- cbl (Cbl proto-oncogene): marker via orthology, IEA based on CBL (Hsa)
- cbx7a (chromobox 7a): implicated via orthology, IEA based on CBX7 (Hsa)
- cbx7b (chromobox 7b): implicated via orthology, IEA based on CBX7 (Hsa)
- ccn1 (cellular communication network factor 1): marker via orthology, IEA based on CCN1 (Hsa)
- ccnd1 (cyclin D1): implicated via orthology, IEA based on CCND1 (Hsa) | marker via orthology, IEA based on CCND1 (Hsa)
- ccnd2a (cyclin D2, a): marker via orthology, IEA based on CCND2 (Hsa)
- ccnd2b (cyclin D2, b): marker via orthology, IEA based on CCND2 (Hsa)
- ccnd3 (cyclin D3): marker via orthology, IEA based on CCND3 (Hsa)
- cd28 (CD28 molecule): implicated via orthology, IEA based on CTLA4 (Hsa)
- cd40 (CD40 molecule, TNF receptor superfamily member 5): implicated via orthology, IEA based on CD40 (Hsa)
- cd40lg (CD40 ligand): marker via orthology, IEA based on CD40LG (Hsa) | implicated via orthology, IEA based on CD40LG (Hsa)
- cd86 (CD86 molecule): marker via orthology, IEA based on CD86 (Hsa)
- cdkn2 (cyclin dependent kinase inhibitor 2): implicated via orthology, IEA based on CDKN2A (Hsa)
- cfhl2 (complement factor H like 2): implicated via orthology, IEA based on CFHR1 (Hsa)
- cfhl5 (complement factor H like 5): implicated via orthology, IEA based on CFHR1 (Hsa)
- cyp1a (cytochrome P450, family 1, subfamily A): implicated via orthology, IEA based on CYP1A1 (Hsa)
- cyp2y3 (cytochrome P450, family 2, subfamily Y, polypeptide 3): implicated via orthology, IEA based on CYP2C19 (Hsa)
- dis3 (DIS3 exosome endoribonuclease and 3'-5' exoribonuclease): implicated via orthology, IEA based on DIS3 (Sce), Dis3 (Dme)
- dsg2.1 (desmoglein 2, tandem duplicate 1): marker via orthology, IEA based on DSG2 (Hsa)
- dsg2l (desmoglein 2 like): marker via orthology, IEA based on DSG2 (Hsa)
- eng (endoglin): marker via orthology, IEA based on ENG (Hsa)
- ephx1 (epoxide hydrolase 1, microsomal (xenobiotic)): implicated via orthology, IEA based on EPHX1 (Hsa)
- ephx5 (epoxide hydrolase 5): implicated via orthology, IEA based on EPHX1 (Hsa)
- ercc1 (ERCC excision repair 1, endonuclease non-catalytic subunit): implicated via orthology, IEA based on ERCC1 (Hsa)
- ercc2 (ERCC excision repair 2, TFIIH core complex helicase subunit): implicated via orthology, IEA based on ERCC2 (Hsa)
- faslg (Fas ligand (TNF superfamily, member 6)): marker via orthology, IEA based on FASLG (Hsa)
- fgg (fibrinogen gamma chain): implicated via orthology, IEA based on FGG (Hsa)
- fto (FTO alpha-ketoglutarate dependent dioxygenase): marker via orthology, IEA based on FTO (Hsa)
- gpx1a (glutathione peroxidase 1a): implicated via orthology, IEA based on GPX1 (Hsa)
- gpx1b (glutathione peroxidase 1b): implicated via orthology, IEA based on GPX1 (Hsa)
- gpx3 (glutathione peroxidase 3): implicated via orthology, IEA based on GPX3 (Hsa)
- gstm.1 (glutathione S-transferase mu, tandem duplicate 1): implicated via orthology, IEA based on Gstm1 (Rno); IEA based on GSTM1 (Hsa)
- gstm.2 (glutathione S-transferase mu tandem duplicate 2): implicated via orthology, IEA based on GSTM1 (Hsa); IEA based on Gstm1 (Rno)
- gstp1.1 (glutathione S-transferase pi 1.1): implicated via orthology, IEA based on GSTP1 (Hsa) | marker via orthology, IEA based on GSTP1 (Hsa)
- gstp1.2 (glutathione S-transferase pi 1.2): implicated via orthology, IEA based on GSTP1 (Hsa) | marker via orthology, IEA based on GSTP1 (Hsa)
- gstt1a (glutathione S-transferase theta 1a): implicated via orthology, IEA based on GSTT1 (Hsa)
- gstt1b (glutathione S-transferase theta 1b): implicated via orthology, IEA based on GSTT1 (Hsa)
- hk1 (hexokinase 1): implicated via orthology, IEA based on HK1 (Hsa)
- icam3 (intercellular adhesion molecule 3): implicated via orthology, IEA based on ICAM1 (Hsa)
- igf2r (insulin like growth factor 2 receptor): marker via orthology, IEA based on IGF2R (Hsa)
- il10 (interleukin 10): implicated via orthology, IEA based on IL10 (Hsa) | marker via orthology, IEA based on IL10 (Hsa)
- il1b (interleukin 1, beta): implicated via orthology, IEA based on IL1B (Hsa)
- il1fma (interleukin-1 family member A): implicated via orthology, IEA based on IL1RN (Hsa)
- il4r.1 (interleukin 4 receptor, tandem duplicate 1): implicated via orthology, IEA based on IL4R (Hsa)
- im:7151449 (im:7151449): marker via orthology, IEA based on CD46 (Hsa)
- irf4a (interferon regulatory factor 4a): implicated via orthology, IEA based on IRF4 (Hsa) | marker via orthology, IEA based on IRF4 (Hsa)
- irf4b (interferon regulatory factor 4b): implicated via orthology, IEA based on IRF4 (Hsa) | marker via orthology, IEA based on IRF4 (Hsa)
- irf4l (interferon regulatory factor 4 like): marker via orthology, IEA based on IRF4 (Hsa) | implicated via orthology, IEA based on IRF4 (Hsa)
- irf8 (interferon regulatory factor 8): implicated via orthology, IEA based on IRF8 (Hsa)
- kras (KRas proto-oncogene, GTPase): implicated via orthology, IEA based on KRAS (Hsa)
- lig4 (DNA ligase 4): implicated via orthology, IEA based on LIG4 (Hsa)
- mafa (MAF bZIP transcription factor a): implicated via orthology, IEA based on Maf (Mmu)
- mafb (MAF bZIP transcription factor b): implicated via orthology, IEA based on Maf (Mmu)
- met (MET proto-oncogene, receptor tyrosine kinase): implicated via orthology, IEA based on MET (Hsa)
- mhc1uba (major histocompatibility complex class I UBA): implicated via orthology, IEA based on HFE (Hsa)
- mhc1uma (major histocompatibility complex class I UMA): implicated via orthology, IEA based on HFE (Hsa)
- mhc1zba (major histocompatibility complex class I ZBA): implicated via orthology, IEA based on HFE (Hsa)
- mhc1zca (major histocompatibility complex class I ZCA): implicated via orthology, IEA based on HFE (Hsa)
- mhc1zda (major histocompatibility complex class I ZDA): implicated via orthology, IEA based on HFE (Hsa)
- mhc1zea (major histocompatibility complex class I ZEA): implicated via orthology, IEA based on HFE (Hsa)
- mhc1zfa (major histocompatibility complex class I ZFA): implicated via orthology, IEA based on HFE (Hsa)
- mhc1zja (major histocompatibility complex class I ZJA): implicated via orthology, IEA based on HFE (Hsa)
- mthfr (methylenetetrahydrofolate reductase (NAD(P)H)): implicated via orthology, IEA based on MTHFR (Hsa)
- mtr (5-methyltetrahydrofolate-homocysteine methyltransferase): implicated via orthology, IEA based on MTR (Hsa)
- mtrr (5-methyltetrahydrofolate-homocysteine methyltransferase reductase): implicated via orthology, IEA based on MTRR (Hsa)
- myca (MYC proto-oncogene, bHLH transcription factor a): implicated via orthology, IEA based on MYC (Hsa)
- mycb (MYC proto-oncogene, bHLH transcription factor b): implicated via orthology, IEA based on MYC (Hsa)
- nfkbiaa (nuclear factor of kappa light polypeptide gene enhancer in B-cells inhibitor, alpha a): implicated via orthology, IEA based on NFKBIA (Hsa)
- nfkbiab (nuclear factor of kappa light polypeptide gene enhancer in B-cells inhibitor, alpha b): implicated via orthology, IEA based on NFKBIA (Hsa)
- nono (non-POU domain containing, octamer-binding): marker via orthology, IEA based on NONO (Hsa)
- notch2 (notch receptor 2): marker via orthology, IEA based on NOTCH2 (Hsa)
- nox1 (NADPH oxidase 1): marker via orthology, IEA based on NOX1 (Hsa)
- nqo1 (NAD(P)H dehydrogenase, quinone 1): implicated via orthology, IEA based on NQO1 (Hsa)
- nras (NRAS proto-oncogene, GTPase): implicated via orthology, IEA based on NRAS (Hsa)
- polr1g (RNA polymerase I subunit G): implicated via orthology, IEA based on POLR1G (Hsa)
- pon1 (paraoxonase 1): implicated via orthology, IEA based on PON1 (Hsa) | marker via orthology, IEA based on PON1 (Hsa)
- ranbp2 (RAN binding protein 2): marker via orthology, IEA based on RANBP2 (Hsa)
- rbp1.1 (retinol binding protein 1, cellular, tandem duplicate 1): implicated via orthology, IEA based on RBP1 (Hsa)
- rbp1.2 (retinol binding protein 1, cellular, tandem duplicate 2): implicated via orthology, IEA based on RBP1 (Hsa)
- robo1 (roundabout, axon guidance receptor, homolog 1 (Drosophila)): implicated via orthology, IEA based on ROBO1 (Hsa)
- si:ch211-114c12.5 (si:ch211-114c12.5): implicated via orthology, IEA based on MEFV (Hsa)
- si:ch211-226m16.2 (si:ch211-226m16.2): marker via orthology, IEA based on CHI3L1 (Hsa)
- si:ch73-54f23.4 (si:ch73-54f23.4): implicated via orthology, IEA based on MEFV (Hsa)
- si:dkey-219e21.2 (si:dkey-219e21.2): implicated via orthology, IEA based on MEFV (Hsa)
- si:zfos-411a11.2 (si:zfos-411a11.2): implicated via orthology, IEA based on CYP2C19 (Hsa)
- sod2 (superoxide dismutase 2, mitochondrial): implicated via orthology, IEA based on SOD2 (Hsa)
- sparc (secreted protein, acidic, cysteine-rich (osteonectin)): implicated via orthology, IEA based on SPARC (Hsa)
- spp1 (secreted phosphoprotein 1): implicated via orthology, IEA based on SPP1 (Hsa)
- tert (telomerase reverse transcriptase): marker via orthology, IEA based on TERT (Hsa)
- tfr1a (transferrin receptor 1a): implicated via orthology, IEA based on TFRC (Hsa)
- tfr1b (transferrin receptor 1b): implicated via orthology, IEA based on TFRC (Hsa)
- tgfb1a (transforming growth factor, beta 1a): marker via orthology, IEA based on TGFB1 (Hsa) | implicated via orthology, IEA based on TGFB1 (Hsa)
- tgfb1b (transforming growth factor, beta 1b): implicated via orthology, IEA based on TGFB1 (Hsa) | marker via orthology, IEA based on TGFB1 (Hsa)
- tnfa (tumor necrosis factor a (TNF superfamily, member 2)): implicated via orthology, IEA based on TNF (Hsa)
- tnfb (tumor necrosis factor b (TNF superfamily, member 2)): implicated via orthology, IEA based on TNF (Hsa)
- tnfrsfa (tumor necrosis factor receptor superfamily, member a): implicated via orthology, IEA based on TNFRSF10A (Hsa)
- tp53 (tumor protein p53): implicated via orthology, IEA based on TP53 (Hsa)
- tyms (thymidylate synthetase): implicated via orthology, IEA based on TYMS (Hsa)
- vegfaa (vascular endothelial growth factor Aa): implicated via orthology, IEA based on VEGFA (Hsa)
- vegfab (vascular endothelial growth factor Ab): implicated via orthology, IEA based on VEGFA (Hsa)
- xdh (xanthine dehydrogenase): marker via orthology, IEA based on XDH (Hsa)
- xrcc3 (X-ray repair complementing 3): implicated via orthology, IEA based on XRCC3 (Hsa)
- xrcc4 (X-ray repair complementing 4): implicated via orthology, IEA based on XRCC4 (Hsa)
- xrcc5 (X-ray repair complementing 5): implicated via orthology, IEA based on XRCC5 (Hsa)
- zgc:194990 (zgc:194990): implicated via orthology, IEA based on MEFV (Hsa)
- zmp:0000001138 (zmp:0000001138): marker via orthology, IEA based on B2M (Hsa)
